essential thrombocythemia
Saccharomyces cerevisiae S288C, Alliance of Genome Resources disease annotations

A myeloproliferative neoplasm that is characterized by sustained thrombocytosis in the blood, increased numbers of large, mature megakaryocytes in the bone marrow, and episodes of thrombosis and/or hemorrhage and that results in the overproduction of platelets.

Identifier: DOID:2224
Synonyms: autosomal dominant thrombocytoses; autosomal dominant thrombocytosis; essential thrombocythaemia; Essential Thrombocythemias; familial thrombocytosis; Hemorrhagic Thrombocythemia
Parent terms: is a myeloproliferative neoplasm; is a thrombocytosis
Evidence codes: IEA electronic annotation

Associated genes (1):
- BAS1 (Bas1p): implicated via orthology, IEA based on Myb (Mmu)
